Organism: Drosophila melanogaster
Source: Alliance of Genome Resources disease annotations
Evidence codes: IEA electronic annotation

Associated genes (1):
- Gas8 (Growth arrest specific protein 8): implicated via orthology, IEA based on DRC4 (Hsa), Drc4 (Mmu)

Disease: primary ciliary dyskinesia 33
A primary ciliary dyskinesia that is characterized by autosomal recessive inheritance with recurrent upper and lower respiratory infections and has material basis in homozygous mutation in the GAS8 gene on chromosome 16q24.
Identifier: DOID:0110619
Synonyms: CILD33; CILIARY DYSKINESIA, PRIMARY, 33, WITHOUT SITUS INVERSUS; GAS8-RELATED DISORDER
Parent terms: is a primary ciliary dyskinesia
